error-free translesion synthesis (GO:0070987)
Homo sapiens, miEAA, GO Annotations indirect mature

microRNAs (70):
hsa-let-7e-5p, hsa-miR-1-3p, hsa-miR-103a-3p, hsa-miR-106b-5p, hsa-miR-107, hsa-miR-1184, hsa-miR-1205, hsa-miR-1233-5p, hsa-miR-135a-5p, hsa-miR-135b-5p, hsa-miR-148b-5p, hsa-miR-155-5p, hsa-miR-16-5p, hsa-miR-17-3p, hsa-miR-17-5p, hsa-miR-183-5p, hsa-miR-193b-3p, hsa-miR-2053, hsa-miR-20a-5p, hsa-miR-20b-5p, hsa-miR-21-5p, hsa-miR-2116-5p, hsa-miR-218-5p, hsa-miR-22-5p, hsa-miR-24-3p,
hsa-miR-3152-3p, hsa-miR-3158-5p, hsa-miR-324-5p, hsa-miR-34a-5p, hsa-miR-3662, hsa-miR-3664-3p, hsa-miR-383-3p, hsa-miR-3928-5p, hsa-miR-3934-3p, hsa-miR-4265, hsa-miR-4273, hsa-miR-4296, hsa-miR-4322, hsa-miR-4453, hsa-miR-4538, hsa-miR-4648, hsa-miR-4654, hsa-miR-4677-5p, hsa-miR-4693-3p, hsa-miR-4712-3p, hsa-miR-4769-5p, hsa-miR-5187-5p, hsa-miR-5197-5p, hsa-miR-519d-3p, hsa-miR-542-3p,
hsa-miR-544a, hsa-miR-562, hsa-miR-569, hsa-miR-6715a-3p, hsa-miR-6715b-3p, hsa-miR-6728-5p, hsa-miR-6739-3p, hsa-miR-6759-5p, hsa-miR-6767-3p, hsa-miR-6778-5p, hsa-miR-6796-5p, hsa-miR-6806-3p, hsa-miR-6854-5p, hsa-miR-6874-3p, hsa-miR-6875-3p, hsa-miR-7156-5p, hsa-miR-8066, hsa-miR-873-5p, hsa-miR-93-5p, hsa-miR-96-5p
